# acetylcholine receptor signaling pathway

Organism: Bos taurus
Source: Gene Ontology annotations
Aspect: biological process
Evidence codes: IBA biological aspect of ancestor; IEA electronic annotation

The series of molecular signals generated as a consequence of an acetylcholine receptor binding to one of its physiological ligands.

Genes annotated directly (3):
- CHRM3 (cholinergic receptor muscarinic 3): involved in, IEA
- CHRNA9 (cholinergic receptor nicotinic alpha 9 subunit): involved in, IEA
- CHRNB2 (cholinergic receptor nicotinic beta 2 subunit): involved in, IEA

Genes annotated directly: involved in, IBA (9):
CHRNB1, CHRNB4, LY6H, CHRNG, CHRNA1, CHRNE, CHRND, LYNX1, G3MZX4

Genes annotated directly: involved in, IBA; IEA (6):
- CHRNA2 (cholinergic receptor nicotinic alpha 2 subunit)
- CHRNA3 (cholinergic receptor nicotinic alpha 3 subunit)
- CHRNA4 (cholinergic receptor nicotinic alpha 4 subunit)
- CHRNA5 (cholinergic receptor nicotinic alpha 5 subunit)
- CHRNA6 (cholinergic receptor nicotinic alpha 6 subunit)
- CHRNB3 (cholinergic receptor nicotinic beta 3 subunit)

Further genes annotated to more specific terms (13):
A0AAA9S9T4, CDK5R1, CHRM1, CHRM2, CHRM4, CHRM5, GNA11, GRK2, HRH3, HRH4, OPRM1, PRKCB, RGS10

Identifier: GO:0095500
Synonyms: acetylcholine receptor signalling pathway
Parent terms: is a postsynaptic signal transduction; part of cellular response to acetylcholine
Child terms with annotated genes: G protein-coupled acetylcholine receptor signaling pathway (14)
